microRNA set: Lrrc4
Species: Mus musculus
Database: miEAA, miRTarBase mature

microRNAs (2):
mmu-miR-3572-3p, mmu-miR-324-3p
